Set: regulation of Rho protein signal transduction (GO:0035023)
Species: Caenorhabditis elegans
Database: WormEnrichr library GO Biological Process GeneRIF
Set type: genes linked to the term through PubMed papers that mention both

Genes (17):
- grk-2 (G protein-coupled receptor kinase 2)
- cdc-42 (Cell division control protein 42 homolog)
- rab-5 (small monomeric GTPase)
- lin-45 (Raf homolog serine/threonine-protein kinase)
- sphk-1 (Sphingosine kinase 1)
- tbc-2 (PH domain-containing protein)
- nca-2 (Ion transport domain-containing protein)
- dop-3 (Dopamine receptor 3)
- unc-73 (CRAL-TRIO domain-containing protein;DH domain-containing protein;Rho guanine nucleotide exchange factor 26;Triple functional domain protein)
- vav-1 (Protein vav;Protein vav-1)
- ced-10 (Ras-related protein ced-10)
- wsp-1 (CRIB domain-containing protein)
- ksr-1 (Kinase suppressor of Ras A)
- rho-1 (Ras-like GTP-binding protein rhoA)
- crml-1 (CARMIL pleckstrin homology domain-containing protein)
- rin-1 (Protein kinase domain-containing protein;Protein sprint;Rab-GAP TBC domain-containing protein;SH2 domain-containing protein;TLDc domain-containing protein;VPS9 domain-containing protein)
- gdi-1 (Rab GDP dissociation inhibitor)
